GO term: positive regulation of heart growth
Species: Mus musculus
Database: Gene Ontology annotations
Description: Any process that increases the rate or extent of heart growth. Heart growth is the increase in size or mass of the heart.
Identifier: GO:0060421
Parent terms: is a positive regulation of organ growth; is a regulation of heart growth
Regulates: positively regulates heart growth
Child terms with annotated genes: positive regulation of cardiac muscle tissue growth (49)
Aspect: biological process
Evidence codes: IMP mutant phenotype

Genes annotated directly (3):
- Acacb (acetyl-Coenzyme A carboxylase beta): involved in, IMP PMID:18487439
- Prox1 (prospero homeobox 1): involved in, IMP PMID:19091769
- Wt1 (WT1 transcription factor): involved in, IMP PMID:8395349

Further genes annotated to more specific terms (49):
Pin1rt1, Hamp2, Cdk20, Wnt2, Ncam1, Fdps, Fgfr2, Gata6, Yap1, Zfpm2, Slc25a4, Sirt1, Pin1, Adrb1, Ddx39b, Mapk1, Tbx2, Gli1, Notch1, Bmpr1a, Akap6, Erbb4, Edn1, Hey2, Igf1,
Gata4, Bmp10, Pim1, Trip10, Rbpj, Fgfr1, Tbx20, Cdk1, Mtor, Parp2, Tgfbr3, Mef2c, Nr3c1, Fgf9, Nrg1, Hamp, Tbx5, Ccnb1, Ccn4, Mapk14, Ep300, Fgf2, Ccnd2, Tbx1
